Organism: Xenopus tropicalis
Source: Gene Ontology annotations
Aspect: biological process
Evidence codes: IBA biological aspect of ancestor

Genes annotated directly (1):
- XB5759208 (protein brambleberry-like): involved in, IBA

GO term: pronuclear fusion
The merging of two pronuclei in a fertilized egg to fuse and produce a single zygotic genome.
Identifier: GO:0007344
Parent terms: is a karyogamy; part of single fertilization
